Organism: Homo sapiens
Source: Probes & Drugs

Targets (5):
- AMPC: biochemical pActivity 5.2
- HTT (huntingtin): biochemical pActivity 4.45
- MAPK1 (mitogen-activated protein kinase 1): biochemical pActivity 5.7
- MAPT (microtubule associated protein tau): biochemical pActivity 5.7
- TSHR (thyroid stimulating hormone receptor): biochemical pActivity 4.7

Compound: PD231249
